# treated lfc1

Organism: Homo sapiens
Source: Enrichr library Enrichr Users Contributed Lists 2020
Set type: gene lists contributed by users
Resource: https://maayanlab.cloud/Enrichr

Genes (598):
AATF, ABCC5, ABHD14B, ABHD16A, ABLIM3, ABTB1, ACACB, ACAT1, ACAT2, ACKR4, ACTR3B, ACVR2B, ADAP1, ADD2, ADGRF1, AFP, AHRR, AIM2, AK2, ALDH16A1, ALDH1A3, ALG13, ALOX5AP, ALPG, ALPI,
ALPP, ANKS4B, ANKZF1, ANPEP, AP2A2, APC2, APOE, AQP6, ARB2A, ARHGAP30, ARHGEF25, ARMC7, ARRDC3, ASAH1, ATAT1, ATG16L2, ATOH7, ATP1A3, ATP2C2, ATRAID, B3GALT6, B3GNT4, BCL2L15, BET1L, BOD1,
BOD1L2, BZW2, CACNG1, CALCOCO1, CARF, CASQ1, CAVIN2, CCDC13, CCDC17, CCDC57, CCDC91, CCNE1, CCNG2, CCT2, CD14, CD1D, CD72, CD74, CD8A, CD9, CDC45, CDK5R1, CDKL5, CDKN2A, CDKN2B,
CDR2L, CELF3, CEP250, CFAP65, CFP, CGN, CHCHD3, CHKB, CHML, CHMP5, CHST14, CIRBP, CISD3, CITED1, CKLF, CLGN, CLIC6, CLN3, CMSS1, CNBD2, COL6A4P1, COL6A4P2, COMP, COMT, COPS7A,
CORO1B, CORO6, CP, CPA2, CREB3L3, CRIP3, CRKL, CRY2, CSE1L, CTNNAL1, CTPS1, CTSK, CUL9, CXCL1, CXCL2, CXCL3, CYB561D2, CYP26A1, CYP26C1, CYP2D6, CYP2D7, CYP2E1, CYP2T1P, DCAF4, DCAF4L1,
DCAF4L2, DENND4A, DGCR6, DGCR6L, DGKA, DHRS2, DHRS4, DHRS4L1, DHRS4L2, DLX1, DLX6, DNAJC9, DNPH1, DOK7, DSE, DUSP2, DUSP4, DUSP6, EBP, EDA2R, EFEMP2, EGFL6, EGR1, EHD4, EHF,
EIF3B, EIF3I, EIF4E, EIF5B, ELAC1, EMX1, ENAH, ENO1, ENOPH1, ENPP5, EPHA2, EPHB3, ERF, ERICH2, ERLIN2, ERP44, ERRFI1, EXO5, EZH1, EZR, F12, FAF2, FAM111A, FAM171A2, FAM219A,
FAM81A, FANCF, FASN, FASTKD1, FBLN7, FBP1, FCER1G, FHDC1, FKBP7, FLRT3, FNBP4, FOSB, FOSL1, FOSL2, FOXQ1, FRK, FTSJ1, FTX, FUT4, FZD2, FZD4, GALM, GALT, GATB, GCOM1,
GEMIN5, GJB3, GLIS2, GLUD1, GLUD2, GPC2, GPR3, GPX3, GRIN1, GRPEL2, GSTM2, HAP1, HBB, HBD, HBP1, HCAR2, HCAR3, HEYL, HINT3, HLA-DMA, HMBS, HMGCR, HNRNPAB, HOXB8, HOXB9,
HOXD13, HPCAL1, HS2ST1, HSCB, HSD17B8, HSPA4, HTR2C, ICA1L, ID4, IER5, IGF2BP3, IGSF1, IL11, IL11RA, IL1RN, INAFM2, INPP1, INPPL1, INTS6L, IRF2BP2, ITFG1, ITLN1, ITLN2, JAK1, JMJD6,
JRKL, KAT6A, KCNE4, KCNJ14, KLC1, KLHDC2, KLHDC8B, KLHL24, KLHL31, KLHL41, KLK1, KPNB1, KRABD5, KRT18, KRTAP3-3, L3MBTL1, LAG3, LAMC2, LARP7, LBHD1, LCMT2, LDHB, LDHD, LFNG, LGALSL,
LHX1, LMBR1L, LMNB1, LRRC43, LRRC8B, LURAP1L, LY75, LY75-CD302, LYAR, LYRM9, LZTS2, MANEAL, MAP3K20, MBNL1, MCMBP, MEIS3, MEIS3P1, MEIS3P2, MESP1, MICU1, MID1IP1, MKRN2OS, MMP15, MOGAT2, MORN1,
MROH2A, MROH3P, MROH8, MRPS12, MRPS5, MRTO4, MSL3, MST1, MST1L, MT1X, MT2A, MTHFD2, MTMR1, MX1, MX2, MXD1, MYLIP, MYO19, MYZAP, N4BP2L1, NAA15, NAALADL1, NAPEPLD, NAT8, NAT8B,
NAV1, NBDY, NCK1, NCOA7, NCSTN, NDUFAF2, NDUFB11, NDUFB9, NEAT1, NECTIN1, NF2, NFATC4, NHLRC3, NHSL3, NME1, NOL4L, NOLC1, NOP16, NR4A2, NWD2, NXNL2, OGT, OSBPL5, OSGIN2, OSR1,
P2RX1, P4HTM, PAICS, PAM16, PANX1, PATJ, PATL1, PCDH7, PCDH9, PCDHAC1, PCDHB11, PCDHB12, PCDHB15, PCED1A, PCMTD1, PCP2, PDE3A, PDF, PEX16, PGAM1, PGAM4, PHAX, PHF20L1, PHF7, PHLDA1,
PHLPP2, PHRF1, PHYH, PIGW, PIK3C2B, PILRB, PIM2, PKM, PLA2G4D, PLA2G6, PLEKHA7, PLEKHG4, PLEKHG6, PLEKHO2, PLPP3, PLXNB1, PMM1, PNMA5, PNRC1, POLR2M, PPAT, PPFIA4, PPFIBP2, PPIF, PPOX,
PPP1R3E, PPP2CA, PPP2R1B, PPP3CB, PPP5C, PPRC1, PRELID1, PRKAB2, PRMT1, PRPF19, PRPF40B, PRR15L, PRR5L, PRR7, PRSS16, PRSS41, PSMA5, PSMC5, PSMD11, PTGS2, PTPN21, PTPN22, PTPN6, PTS, PURA,
PURB, PVR, PVT1, PXDN, RAB11A, RAD51AP2, RAD51D, RAP2B, RAPSN, RASGRF1, RASL11A, RASSF6, RASSF7, RBM11, RBM12, RBM3, RBMX, RBPMS2, RGMB, RGS3, RIPK3, RNF38, RNFT2, RPA2, RPAIN,
RPL23, RPLP2, RPP25L, RPS23, RPS25, RPUSD4, RTN4R, RUNDC3A, SAR1A, SBF2, SCNN1A, SCUBE2, SEC24A, SELENOP, SEMA3C, SEMG1, SEMG2, SEPSECS, SERPINB5, SFRP4, SFXN2, SIGIRR, SIPA1L3, SKA2, SLC13A3,
SLC16A1, SLC19A3, SLC25A32, SLC29A2, SLC34A2, SLC38A2, SLC45A4, SLC6A3, SLC6A8, SLC7A6, SLF2, SMAD6, SMARCA5, SMCHD1, SMIM3, SNHG11, SNHG16, SNHG8, SNX15, SOAT2, SOS2, SOWAHC, SPACA4, SPATA20, SPATA25,
SPRED3, SPRY1, SPSB3, SRM, ST3GAL2, STAT5B, STK39, STOX2, STRC, STRCP1, SUCLG2, SUSD3, SV2A, TAB3, TANGO2, TANGO6, TBC1D30, TCEANC, TCOF1, TESK2, TFF2, THBS3, TIA1, TIFA, TIMM10,
TIMM17B, TIPE3, TLX1, TMCC1, TMED7, TMED7-TICAM2, TMEM109, TMEM150C, TMEM169, TMEM179B, TMEM236, TMEM258, TMEM42, TMEM79, TMEM86B, TMEM8B, TMEM97, TNF, TNFAIP8, TNFRSF21, TNFRSF8, TNFSF10, TNS4, TOMM40, TPP1,
TRAPPC9, TRMT2A, TSPYL4, TTC21A, TTC32, TWNK, TXLNA, UACA, UBA2, UBQLN2, UIMC1, ULBP1, ULBP2, ULBP3, UOX, USP19, VPS16, VWA8, WDFY1, WDFY3, WDR3, WDR77, WNK4, XBP1, XKR7,
ZBP1, ZBTB10, ZDBF2, ZFYVE1, ZFYVE19, ZGRF1, ZNF217, ZNF239, ZNF287, ZNF346, ZNF397, ZNF429, ZNF511, ZNF585A, ZNF585B, ZNF628, ZNF688, ZNF775, ZNF830, ZNF853, ZNF879, ZNF880, ZSCAN26
